PANC1_PANCREAS
Homo sapiens, Harmonizome dataset CCLE Cell Line Proteomics

Pancreatic Adenocarcinoma cell line (Cancer Cell Line Encyclopedia)

Link: https://depmap.org/portal/cell_line/PANC1_PANCREAS
Set type: cell line
Association: gene-cell line associations by differential expression of genes across cell lines
Measurement: protein expression by mass spectrometry

Genes (347):
ZDBF2 RBKS NNMT ANKRD50 PYURF C1orf35 BSPRY ERGIC2 THAP4 LGALS9 CENPN ZFP36L1 CTPS2 GAN KATNB1 CCDC71 POLR2J CNGB1 ESRRA CLUH AGL MAPK3 TRPC4 GTF3A UBE2L3
PIK3R1 TMEM205 ZFP64 TBC1D9 RAP1A HLA-C EPN3 CSN1S1 GSTT2 BICC1 ALAD HCFC2 RASAL3 ARPC4 CST7 FLNA CARMIL1 DTD1 RBCK1 ITGA2B MIS18BP1 CYBC1 NSD3 SURF1 HYOU1
CFAP100 UBAP2 TRMT10C DNAJC25 AHCY POLR1F PSPC1 FAM174A PNKD FGFBP1 CDPF1 CEPT1 ALS2 ZNF668 VASN EIF2AK4 SKI AGFG2 HSPA1L AHCTF1 KMT2A AFDN TYK2 ANAPC2 RCAN1
CCDC50 SORBS2 KLF5 MRPL37 EPB41L3 EEF1A1P5 PPL CCDC57 B3GNT3 LYN NOTCH3 ELP2 TUB HBE1 NDUFAB1 STX3 RBAK AACS COPZ1 MUC5B DYSF BCAS1 MT1L ECT2 GOLGB1
ACP6 JMJD6 ZNF598 IGFBP5 ANGEL1 RICTOR GGPS1 SCRN2 CCDC92 PAXBP1 LETMD1 EIF2S2 THY1 CHMP4C PSMD3 LRRC8E IVL RRP15 SURF4 TRIP6 BIN1 AK4 RANBP3 TSR2 AKAP12
NUP107 NAAA ATG9A IKZF3 DCHS2 PDHA1 MAPKAPK3 ACTA2 PDCD10 EPC1 RIN2 IVNS1ABP PDZD11 DDA1 PLXNA1 WDR76 LSP1 ZNF654 PPP2R2D ARHGAP8 HNRNPD LDHA TRIP10 TPM4 MST1R
BOLA2 REPS2 PIGG ASNSD1 NDUFB8 GMIP CMSS1 RPS4X PSMC2 ITCH FCRLA BCAT1 SUMO3 KCNAB2 JADE3 NDUFB10 SRSF11 SYT7 VIL1 DDR1 MAPT DIS3L2 MTMR12 NFE2L1 TOLLIP
WDR43 DHX57 MAD1L1 MTSS2 MKI67 GORASP2 ALG12 RABAC1 PIK3R4 PRPF40B DPY19L4 ENTPD6 PPP2R3C VAV2 LRBA MTHFD1 SLC18A1 G3BP1 PIF1 PCCA CSTA SYVN1 GPX2 DENND4C PGAM5
PPIA OGFOD3 LRTM3 COL1A2 SLC6A15 PMM1 NDUFV2 DYRK1A RPS6KA1 MTCH2 SAMD1 PRPF18 WLS RANGAP1 DHRSX SVBP NOMO2 PSMA1 GNB1L GLA SEPTIN5 ECE2 PRKAR2B MGAT1 QNG1
YARS1 ILKAP L1CAM ELF1 RPL29 ZFP36L2 CDK7 MT2A CAMSAP3 TUBB4A THAP12 RPL11 GAP43 MRPL30 CHTF18 MYO9A CGREF1 PIK3CB NOC3L FBL IMPDH2 CNNM4 CPNE5 GATB KANSL3
TIMM10 DNAJC1 MTHFD2 ARAF ZNF277 CHD6 DNMT1 HMGCS1 DIDO1 RGP1 PPP2R5B CASKIN1 PSMB1 SULT1A1 UTP4 NASP ALDOA EIF6 PSMD8 RASSF8 HSPA14 CPPED1 COA1 NBR1 EXOC7
INIP MRPS30 IMPACT ATXN10 VARS1 RNMT TBC1D2B CPSF3 TRABD TANK DOCK11 SOX9 SDCCAG8 GCHFR SFPQ RDH10 ACBD6 AKR1B15 NEMF RPL22L1 CLSPN ZNF407 PSMF1 CNOT6L VPS33B
SRSF4 LLGL1 NUDT4 STARD9 ATP2B1 SET EPB41L1 BAX LIMA1 CERS4 SAR1B PRP4K SERPINH1 SPR CLK1 EEF1A1 TSTD1 ETFA PLEC ANKRD17 NLRP6 EXTL2 TUT7 STRIP1 CEMIP2
UMPS HECTD1 ABAT PAFAH1B1 PAK3 NAP1L1 OARD1 ADD3 PRR15 FBN1 TAMM41 SEMA4B VKORC1 GPR108 NCOR2 XPA FYCO1 RPN2 KIF20B PHF8 HNRNPH2 KRT23
